Organism: Homo sapiens
Source: Harmonizome
Phenotype-causing gene mutations of human phenotypes from disease knowledgebases

abnormality of ganglioside metabolism: GM2A, GNPTAB, GNPTG, HEXA, MCOLN1
  Abnormality of ganglioside metabolism. (Human Phenotype Ontology, HP_0004345)
recurrent meningococcal disease: C6, C7, CFI
  Recurrent infections by Neisseria meningitidis (one of the most common causes of bacterial meningitis), which is also known as meningococcus. (Human Phenotype Ontology, HP_0005381)
abnormality of serine metabolism: PSAT1
  An abnormality of a serine metabolism. (Human Phenotype Ontology, HP_0012278)
coombs-positive hemolytic anemia: CASP10, FAS, FASLG
  A type of hemolytic anemia in which the Coombs test is positive. (Human Phenotype Ontology, HP_0004844)
bilateral lung agenesis: STRA6, WNT4
  Bilateral lack of development of the lungs. (Human Phenotype Ontology, HP_0005944)
cerebral degeneration: GLB1, PANK2
demyelinating peripheral neuropathy: ACO2, BAG3, GJC2, MANBA, PMP22, SOX10
  Demyelinating neuropathy is characterized by slow nerve conduction velocities with reduced amplitudes of sensory/motor nerve conduction and prolonged distal latencies. (Human Phenotype Ontology, HP_0007108)
accessory oral frenulum: CD96, TCTN3
  Extra fold of tissue extending from the alveolar ridge to the inner surface of the upper or lower lip. (Human Phenotype Ontology, HP_0000191)
relatively short spine: TRPV4
hypersegmentation of proximal phalanx of second finger: GDF5
  Presence of an additional phalanx-like bone, producing an extra, wedge-shaped bone at the base of the proximal phalanx of the second finger. (Human Phenotype Ontology, HP_0006206)
cortically dense long tubular bones: SOST
  Increased density of the compact bone of long bone. (Human Phenotype Ontology, HP_0006415)
radial deviation of thumb terminal phalanx: CREBBP
abnormality of the sacroiliac notch: FGFR3, GPC3, SBDS, SLC26A2
triangular shaped middle phalanges of the hand: BMP2, BMPR1B, GDF5
tractional retinal detachment: LRP5, TSPAN12, VCAN
  A type of retinal detachment associated with traction exerted by fibrous or fibrovascular tissue. The fibrous tissue is visible in the vitreous and may be the result of injury, inflammation or neovascularization. If such membranes contract, they pull the sensory retina apart from the underlying retinal pigment epithelium. (Human Phenotype Ontology, HP_0007917)
macrocytic hemolytic disease: HBB
low-molecular-weight proteinuria: CLCN5, LRP2, OCRL
  Excretion in urine of proteins of a size smaller than albumin (molecular weight 69 kD). (Human Phenotype Ontology, HP_0003126)
loss of facial adipose tissue: ERCC6, ERCC8, ZMPSTE24
  Loss of normal subcutaneous fat tissue in the face. (Human Phenotype Ontology, HP_0000292)
paroxysmal dyskinesia: KCNMA1
  Episodic bouts of involuntary movements with dystonic, choreic, ballistic movements, or a combination thereof. There is no loss of consciousness during the attacks. (Human Phenotype Ontology, HP_0007166)
fatty replacement of skeletal muscle: ITGA7
  Muscle fibers degeneration resulting in fatty replacement of skeletal muscle fibers (Human Phenotype Ontology, HP_0012548)
elevated amniotic fluid alpha-fetoprotein: MKS1, OCRL
  An elevation of alpha-feto protein measured in the amniotic fluid. (Human Phenotype Ontology, HP_0004639)
abnormal basal ganglia mri signal intensity: ETHE1
  A deviation from normal signal on magnetic resonance imaging (MRI) of the basal ganglia. (Human Phenotype Ontology, HP_0012751)
multiple rows of eyelashes: FOXC2, HSPG2, PUS1, TWIST2, YARS2
congenital hypoplastic anemia: HBB, RMRP, RPS19
short distal phalanx of the 4th finger: COL2A1
  Hypoplastic/small distal phalanx of the fourth finger. (Human Phenotype Ontology, HP_0009290)
arterial calcification: ABCC6, ENPP1, GBA1, HGD, NT5E, SMAD6
  Pathological deposition of calcium salts in one or more arteries. (Human Phenotype Ontology, HP_0003207)
t-cell lymphoma: TAL1, TCL1A
  A type of lymphoma that originates in T-cells. (Human Phenotype Ontology, HP_0012190)
aplasia/hypoplasia of the tragus: GLI2, KCTD1
  Aplasia or developmental hypoplasia of the tragus. (Human Phenotype Ontology, HP_0009913)
juvenile epithelial corneal dystrophy: TGFBI
retroperitoneal fibrosis: SLC29A3

Collection: HPO Gene-Disease Associations
